sarcomere organization (GO:0045214)
Danio rerio, FishEnrichr library GO Biological Process 2018

Set type: genes annotated to a Gene Ontology biological process

Genes (50):
- wdr1 (WD repeat domain 1)
- csrp3 (cysteine and glycine rich protein 3)
- cbfb (core-binding factor subunit beta)
- mybpc3 (myosin binding protein C3)
- actn2b (actinin, alpha 2b)
- tnnt2c (troponin T2c, cardiac)
- tnnt3a (troponin T type 3a (skeletal, fast))
- mybpc1 (myosin binding protein C1)
- tnnt2b (troponin T type 2b (cardiac))
- smyd1b (SET and MYND domain containing 1b)
- obsl1a (obscurin like cytoskeletal adaptor 1a)
- mybpc2a (myosin binding protein Ca)
- tnnt2d (troponin T2d, cardiac)
- igfn1
- tnnt2e (troponin T2e, cardiac)
- myom1a (myomesin 1a (skelemin))
- mybpha (myosin binding protein Ha)
- alpk3a (alpha kinase 3a)
- myom1b (myomesin 1b)
- tnnt1 (troponin T type 1 (skeletal, slow))
- obsl1b (obscurin like cytoskeletal adaptor 1b)
- itgb1b (integrin subunit beta 1b)
- mylkb (myosin light chain kinase b)
- orai1b (ORAI calcium release-activated calcium modulator 1b)
- cav3 (caveolin 3)
- myl7 (myosin, light chain 7, regulatory)
- tln1 (talin 1)
- vcla (vinculin a)
- dmd (dystrophin)
- myom2b (myomesin 2b)
- flii (FLII actin remodeling protein)
- mybphb (myosin binding protein Hb)
- lrrc39 (leucine rich repeat containing 39)
- desma (desmin a)
- ttn.2 (titin, tandem duplicate 2)
- klhl41b (kelch like family member 41b)
- tnnt3b (troponin T type 3b (skeletal, fast))
- hs3st1l1 (heparan sulfate (glucosamine) 3-O-sulfotransferase 1-like1)
- cmlc1 (cardiac myosin light chain-1)
- flncb (filamin C, gamma b (actin binding protein 280))
- tnnt2a (troponin T type 2a (cardiac))
- hmcn2 (hemicentin 2)
- tfpi2 (tissue factor pathway inhibitor 2)
- myom3 (myomesin 3)
- mylka (myosin, light chain kinase a)
- smyd1a (SET and MYND domain containing 1a)
- slc8a1a (solute carrier family 8 member 1a)
- mybpc2b (myosin binding protein Cb)
- myom2a (myomesin 2a)
- klhl41a (kelch like family member 41a)
